MBD3 (methyl-CpG binding domain protein 3)
Homo sapiens, ChEA3 tissue library, circulatory

Content: genes co-expressed with the factor in samples of this tissue

Co-expressed genes (300):
TRIM28, NELFB, DYNC2I2, TAF6L, DUS3L, RITA1, FPGS, TBL3, TARBP2, WDR18, STOML2, THOP1, ARMC6, SENP3, MAF1, SSNA1, EDC4, DDX56, TUFM, PUF60, RPUSD1, NTHL1, SCRIB, TRAP1, RBM10,
RPS2, DDX54, PPAN, CDC34, RBM42, NUBP2, PEX10, DHX30, E2F4, INTS11, POLRMT, ARPC1B, CSNK1G2, GNL1, RNF220, LRRC14, RABL6, RABEP2, RCC1L, ELAC2, HACL2, URM1, PPP5C, GPS1, E4F1,
THAP4, BTBD6, MIIP, MTG1, ZNF282, PPP4C, PPP2R1A, PRMT1, HGH1, SMG5, IMPDH1, RPS5, TMEM250, DUS1L, DGKZ, GTPBP6, RTEL1, TRMT1, IFRD2, FZR1, CENPB, ARMC5, DDX49, SMARCB1, NR2F6,
CTDP1, BRAT1, KEAP1, TRABD, BRMS1, MRPS34, SPOUT1, MED16, SLX9, UCK1, ZNF768, CORO1B, SLC4A2, RPL18, KATNB1, USP5, TELO2, UBL4A, COQ9, SLC66A2, CCAR2, MRPL28, IRAK1, POLD1, NDUFV1,
FLII, CD320, MCAT, NAPRT, GSDMD, ESS2, ACTG1, R3HCC1, FBXW5, ESRRA, SART1, LRFN4, DHX34, RANGAP1, DDX28, NADK, BCL7C, GRK6, PRXL2B, MRPL38, DOHH, PNKP, GRK2, MAP2K2, RPL7A,
POLR2E, CCHCR1, SSBP4, LLGL1, GALE, PPP1R14B, WDR46, CPSF4, CD2BP2, SMARCD2, AXIN1, SPINDOC, SARS2, RAC3, EGLN2, UQCRC1, ALYREF, ZNF787, PHB2, XAB2, PSMD3, INTS1, TNIP2, UBE2J2, GAS2L1,
ENDOG, GFER, MLST8, B4GALT2, MRPL11, LRWD1, OVCA2, PTPA, CEP131, SLC27A4, TEAD4, ANAPC2, DHX16, ARF5, NLE1, AAMP, DNAAF5, DRG2, KIAA2013, PHB1, GCAT, FASTK, GNB2, MRPS2, BCAT2,
TUBGCP2, YJU2, STK11, NOC4L, LRRC45, WRAP73, PYCR2, MAPK11, HMG20B, BSG, PTDSS2, CXXC1, EIF3B, CLPP, THAP11, RFXANK, RACK1, ZNF205, PPP1CA, EEF1G, CCM2, HTRA2, RUVBL2, TSR3, VPS4A,
CHMP6, QTRT1, NELFE, PIN1, DECR2, HSF1, DGCR6L, SNF8, VARS1, PTGES2, TWF2, CTB-50L17.10, RALY, FASTKD4, UNC45A, UBAC1, MZT2B, NSMF, ATXN7L3, ZFTRAF1, RNF31, EIF3D, SLC39A1, RNF126, PRPF19,
TPRN, PPP2R5D, RPLP0, RPS6KA4, GRWD1, GEMIN4, UCKL1, PSMB4, USP19, RNF25, HRAS, RBM38, PEF1, TSSC4, MAPK12, CACTIN, KCTD17, AUP1, CHTF18, HDHD5, TMED1, RGS19, TTLL12, TRIM47, CCDC124,
ENKD1, RNF40, STK25, MACROD1, COPE, INTS5, PRELID1, CCT3, NPM3, OTUB1, SPATA2L, THOC6, DEF8, KLHDC3, UBE2M, TSPAN17, SLC25A10, SHARPIN, CCT7, MYO1C, MTCH1, SLC25A11, ANTKMT, KAT5, SGTA,
SLC52A2, BOP1, IRF2BP1, CPTP, DHRS13, ELMO3, EIF4H, TAF6, C8orf82, ADISSP, MCRS1, AKT1, PRPF6, TSEN34, DNAJC5, SLC75A1, MED22, ATG4B, GET3, ZNF511, POLD2, YARS2, SELENOO, CCDC85B, DDX41
